Organism: Homo sapiens
Source: Harmonizome dataset MotifMap Predicted Transcription Factor Targets
Set type: transcription factor
Association: target gene-transcription factor associations predicted using known transcription factor binding site motifs
Measurement: association by computational motif search

Genes (37):
- ADAM11 (ADAM metallopeptidase domain 11)
- ADAMTS13 (ADAM metallopeptidase with thrombospondin type 1 motif 13)
- CADM1 (cell adhesion molecule 1)
- CHRM5 (cholinergic receptor muscarinic 5)
- CLCN5 (Cl-/H+ antiporter 5)
- COL1A2 (collagen type I alpha 2 chain)
- CYLD (CYLD lysine 63 deubiquitinase)
- DENND1B (DENN domain containing 1B)
- DLGAP4 (DLG associated protein 4)
- DNM3 (dynamin 3)
- DOCK2 (dedicator of cytokinesis 2)
- EBF3 (EBF transcription factor 3)
- FGF8 (fibroblast growth factor 8)
- GAS1 (growth arrest specific 1)
- GPR6 (G protein-coupled receptor 6)
- GRIA4 (glutamate ionotropic receptor AMPA type subunit 4)
- HTR3B (5-hydroxytryptamine receptor 3B)
- INAVA (innate immunity activator)
- IRX6 (iroquois homeobox 6)
- ITPR3 (inositol 1,4,5-trisphosphate receptor type 3)
- KALRN (kalirin RhoGEF kinase)
- LEMD2 (LEM domain nuclear envelope protein 2)
- LINC00900 (long independently transcribed non-coding RNA 900)
- LMO3 (LIM domain only 3)
- MARCKS (myristoylated alanine rich protein kinase C substrate)
- MIR1915 (microRNA 1915)
- MITF (melanocyte inducing transcription factor)
- NFIA (nuclear factor I A)
- NLGN2 (neuroligin 2)
- PDE7B (phosphodiesterase 7B)
- PRXL2A (peroxiredoxin like 2A)
- RBSG2
- SMARCAD1 (SNF2 related chromatin remodeling ATPase with DExD box 1)
- TEX41 (testis expressed 41)
- TFAP2A (transcription factor AP-2 alpha)
- THTPA (thiamine triphosphatase)
- TMEM178A (transmembrane protein 178A)

Gene list: PMX2B
paired-like homeobox 2b. The DNA-associated protein encoded by this gene is a member of the paired family of homeobox proteins localized to the nucleus. The protein functions as a transcription factor involved in the development of several major noradrenergic neuron populations and the determination of neurotransmitter phenotype. The gene product is linked to enhancement of second messenger-mediated activation of the dopamine beta-hydroylase, c-fos promoters and several enhancers, including cyclic amp-response element and serum-response element. [provided by RefSeq, Jul 2008] (NCBI Entrez Gene Database, 8929)
